Organism: Aspergillus nidulans FGSC A4
Source: Gene Ontology annotations
Aspect: biological process
Evidence codes: IBA biological aspect of ancestor; IEA electronic annotation

Genes annotated directly (4):
- ANIA_03459 (metallodipeptidase): involved in, IEA
- ANIA_03972 (5-oxoprolinase): involved in, IBA
- ANIA_05652 (uncharacterized protein): involved in, IBA
- ANIA_08779 (uncharacterized protein): involved in, IBA

Genes annotated directly: involved in, IBA; IEA (4):
- ANIA_01879 (glutamine amidotransferase subunit DUG2)
- ANIA_02988 (gamma-glutamylcyclotransferase)
- ANIA_01092 (glutamine amidotransferase subunit DUG3)
- ANIA_10444 (gamma-glutamyltransferase)

GO term: glutathione catabolic process
The chemical reactions and pathways resulting in the breakdown of glutathione, the tripeptide glutamylcysteinylglycine, which acts as a coenzyme for some enzymes and as an antioxidant in the protection of sulfhydryl groups in enzymes and other proteins.
Identifier: GO:0006751
Synonyms: glutathione breakdown; glutathione catabolism; glutathione degradation
Parent terms: is a glutathione metabolic process; is a modified amino acid catabolic process; is a sulfur compound catabolic process
